Organism: Homo sapiens
Source: miEAA, miRBase Pubmed precursor

microRNAs (11):
hsa-mir-10393, hsa-mir-10399, hsa-mir-10396a, hsa-mir-10397, hsa-mir-10396b, hsa-mir-10398, hsa-mir-10394, hsa-mir-10401, hsa-mir-10392, hsa-mir-10400, hsa-mir-10395

microRNA set: 25723320
